Organism: Homo sapiens
Source: Harmonizome dataset GO Biological Process Annotations 2015
Set type: biological process

Genes (1):
HORMAD1

Gene list: regulation of homologous chromosome segregation
Any process that modulates the rate, frequency, or extent of homologous chromosome segregation, the cell cycle process in which replicated homologous chromosomes are organized and then physically separated and apportioned to two sets during the first division of the meiotic cell cycle. Each replicated chromosome, composed of two sister chromatids, aligns at the cell equator, paired with its homologous partner; this pairing off, referred to as synapsis, permits genetic recombination. One homolog (both sister chromatids) of each morphologic type goes into each of the resulting chromosome sets. (Gene Ontology, GO_0060629)
Link: http://amigo.geneontology.org/amigo/term/GO:0060629
